stomach glandular region epithelium
Mus musculus, Alliance of Genome Resources curated wild-type expression

Identifier: EMAPA:17625
Parent terms: is a stomach epithelium; part of stomach glandular region; part of stomach glandular region mucosa
Aspect: anatomical structure

Genes expressed here (29):
- Arf4 (ARF GTPase 4): (TS23, RNA in situ) PMID:21267068
- Bhlha15 (basic helix-loop-helix family, member a15): (TS28, RNA in situ) PMID:34391772
- Cblif (cobalamin binding intrinsic factor): (TS28, immunohistochemistry) PMID:34391772
- Cdh1 (cadherin 1): (TS28, immunohistochemistry) PMID:34391772
- Cldn18 (claudin 18): (TS21, immunohistochemistry) PMID:11585919; (TS28, immunohistochemistry) PMID:11585919
- Ctnnb1 (catenin beta 1): (TS25, immunohistochemistry) PMID:21991385
- Dsc2 (desmocollin 2): (TS20, RNA in situ) PMID:9404003
- Dsg2 (desmoglein 2): (TS20, RNA in situ) PMID:9404003
- Edn1 (endothelin 1): (TS26, RNA in situ) PMID:8575440
- Epcam (epithelial cell adhesion molecule): (TS28, immunohistochemistry) PMID:26989172; (TS26, immunohistochemistry) PMID:26989172; 2 more
- Gata4 (GATA binding protein 4): (TS25, immunohistochemistry) PMID:21991385
- Gja1 (gap junction protein, alpha 1): (TS26, immunohistochemistry) PMID:26989172; (TS23, immunohistochemistry) PMID:26989172; 1 more
- Gper1 (G protein-coupled estrogen receptor 1): (TS28, RNA in situ) PMID:34391772
- Gpx1 (glutathione peroxidase 1): (TS25, RNA in situ) PMID:15789223
- Inhbb (inhibin beta-B): (TS20, RNA in situ) PMID:7821227
- Isl1 (ISL1 transcription factor, LIM/homeodomain): (TS28, immunohistochemistry) PMID:21220053
- Lgr5 (leucine rich repeat containing G protein coupled receptor 5): (TS28, RNA in situ) PMID:34391772
- Mki67 (antigen identified by monoclonal antibody Ki 67): (TS28, immunohistochemistry) PMID:16287482; (TS23, immunohistochemistry) PMID:16287482; 2 more
- Msi1 (musashi RNA-binding protein 1): (TS28, immunohistochemistry) PMID:16287482; (TS27, immunohistochemistry) PMID:16287482; 1 more
- Nkx6-2 (NK6 homeobox 2): (TS20, RNA in situ) PMID:16326147
- Nkx6-3 (NK6 homeobox 3): (TS24, RNA in situ) PMID:16326147; (TS20, RNA in situ) PMID:16326147
- Pcdh19 (protocadherin 19): (TS26, RNA in situ) PMID:16682261
- Pepf (pepsinogen F): (TS28, RNA in situ) PMID:11566730; (TS28, immunohistochemistry) PMID:11566730
- Pgc (progastricsin (pepsinogen C)): (TS28, immunohistochemistry) PMID:34391772; (TS28, knock-in reporter) PMID:34391772; 1 more
- Stx19 (syntaxin 19): (TS27, RNA in situ) PMID:16420529
- Tacstd2 (tumor-associated calcium signal transducer 2): (TS23, immunohistochemistry) PMID:26989172; (TS26, immunohistochemistry) PMID:26989172; 1 more
- Tjp1 (tight junction protein 1): (TS25, immunohistochemistry) PMID:21991385
- Tnfrsf19 (tumor necrosis factor receptor superfamily, member 19): (TS28, RNA in situ) PMID:34391772
- Vsig1 (V-set and immunoglobulin domain containing 1): (TS25, immunohistochemistry) PMID:21991385; (TS20, immunohistochemistry) PMID:21991385; 1 more
